Disease: hypotrichosis 15
Species: Xenopus tropicalis
Database: Alliance of Genome Resources disease annotations
Description: A hypotrichosis that is characterized by sparse or absent hair on the scalp and/or body, and eyebrows and eyelashes may be sparse or absent as well that has material basis in homozygous mutation in the C3ORF52 gene on chromosome 3q13.
Identifier: DOID:0060968
Synonyms: HYPT15
Parent terms: is a autosomal recessive disease; is a hypotrichosis
Evidence codes: IEA electronic annotation

Associated genes (1):
- c2h3orf52 (chromosome 2 C3orf52 homolog): implicated via orthology, IEA based on C3orf52 (Hsa)
